Organism: Homo sapiens
Source: Enrichr library Rare Diseases GeneRIF ARCHS4 Predictions
Set type: genes associated with a disease
Resource: https://www.ncbi.nlm.nih.gov/gene/about-generif

Genes (200):
PKM, HSPA9, RBM12, XPO1, CNOT1, PLPP7, ANKRD23, FYCO1, STAC3, PRPF8, AMPD1, BTBD1, LRRC20, HDLBP, TMOD4, TNNI2, MYBPC1, YBX1, ABRA, STYXL2, SMARCC1, PEBP4, MAP4, NAA50, PGM1,
SSRP1, CORO6, SEMA6C, DAG1, LRRC14B, GTF3C1, ART1, SGCG, HNRNPA3, EIF4G2, FXR1, SYNCRIP, PACSIN3, TRIP10, NRAP, LMOD2, MYOZ1, CKM, SLN, MYPN, YIPF7, NFE2L1, USP13, LMNB1, TPM2,
MYLK2, SYPL2, NUP205, IPO7, G3BP1, STIP1, SH3BGR, FHL3, VGLL2, KLHL41, HSPD1, TNNC1, RP11-766F14.2, PPP1R3A, XIRP2, SFPQ, NEB, INCENP, MYOT, RAD23B, NONO, SERBP1, MYBPC2, KIFC1, PRKDC,
TAF15, GTF2I, HNRNPK, TCAP, UBFD1, SHISA4, KHSRP, CACNG1, MYH1, APOBEC2, AFG3L2, PERM1, KLHL38, HNRNPD, CACNA1S, ATP2A1, CCDC47, NPM1, PARP1, EIF4G1, TNNT1, RCC2, DCAF6, FBP2, NUCLEOLIN,
TNNT3, MYL1, SAFB, XPOT, ACTN3, CKAP5, ASB10, MFN2, ASB2, CANX, TSR1, MYADML2, PFKM, TRIM54, PDLIM3, COX6A2, PROB1, ACTA1, LMNB2, DHRS7C, PABPC4, IPO5, GCN1, DUSP13B, DHX9,
HNRNPU, PSMD3, PPP1R3C, ALPK3, ETF1, G3BP2, CA3, PSMD2, CMYA5, RPL3L, SCN4A, ILF3, MB, HNRNPM, HJV, FITM1, TNNC2, GOT2, LRRC39, SEPHS1, CLCN1, KPNB1, MCM4, EIF3A, USO1,
JPH1, MLEC, MYF6, NASP, PPDPFL, SMCO1, CAND2, PGAM2, ATP2A2, CHD4, FUBP3, COQ8A, TRDN, RYR1, EIF3B, NT5C1A, OGDH, UCP3, HUWE1, AGL, SRSF1, PRKAG3, YBX3, SMTNL2, NOP9,
TMEM38A, LRPPRC, ADSS1, TXLNB, ECPAS, C10orf71, ENO3, PTPN11, CAPRIN1, RPL7P3, MYOZ3, PHKA1, CARM1, CASQ1, KIF1C, LSM14A, DDB1, OBSCN, TMEM52, PYGM, SGCA, JPH2, SNRNP200, SMTNL1, KLHL40

Set: Inclusion body myopathy 3
